NONHSAG004572
Homo sapiens, miEAA, NPInter mature

microRNAs (3):
hsa-miR-429, hsa-miR-200c-3p, hsa-miR-379-3p
